multiple mitochondrial dysfunctions syndrome 1
Homo sapiens, Rat Genome Database disease ontology annotations

A multiple mitochondrial dysfunctions syndrome that is characterized by weakness, respiratory failure, lack of neurologic development, lactic acidosis, and early death, and has material basis in autosomal recessive inheritance of homozygous or compound heterozygous mutation in the NFU1 iron-sulfur cluster scaffold gene on chromosome 2p13.

Identifier: DOID:0080133
Synonyms: MMDS1; NFU1 deficiency; NFU1-related condition
Parent terms: is a autosomal recessive disease; is a multiple mitochondrial dysfunctions syndrome
Evidence codes: IAGP association of genotype and phenotype

Genes annotated directly (1):
- NFU1 (NFU1 iron-sulfur cluster scaffold): IAGP from ClinVar; IAGP from OMIM; IAGP from ClinVar PMID:16199547; 6 more
